Ehlers-Danlos syndrome classic-like 2
Homo sapiens, Rat Genome Database disease ontology annotations

An Ehlers-Danlos syndrome that has material basis in homozygous or compound heterozygous mutation in the AEBP1 gene on chromosome 7p13 and that is characterized by severe joint and skin laxity, osteoporosis involving the hips and spine, osteoarthritis, soft redundant skin that can be acrogeria-like, delayed wound healing with abnormal atrophic scarring, and shoulder, hip, knee, and ankle dislocations.

Identifier: DOID:0080732
Synonyms: AEBP1-related condition; AEBP1-related disorders; EDSCLL2
Parent terms: is a autosomal recessive disease; is a Ehlers-Danlos syndrome
Evidence codes: IAGP association of genotype and phenotype

Genes annotated directly (1):
- AEBP1 (AE binding protein 1): IAGP from ClinVar; IAGP from OMIM; IAGP from ClinVar PMID:16199547; 2 more
